# forkhead-transcription-factors

Organism: Homo sapiens
Source: Harmonizome dataset Phosphosite Textmining Biological Term Annotations
Set type: biological term
Association: protein-biological term associations by occurrence of biological term in abstracts of publications describing phosphosite on protein
Measurement: association by text-mining

Genes (75):
- NDRG1 (N-myc downstream regulated 1)
- TP53 (tumor protein p53)
- PTK6 (protein tyrosine kinase 6)
- BAD (BCL2 associated agonist of cell death)
- SMAD2 (SMAD family member 2)
- NR4A1 (nuclear receptor subfamily 4 group A member 1)
- PRKCA (protein kinase C alpha)
- STK11 (serine/threonine kinase 11)
- GSK3B (glycogen synthase kinase 3 beta)
- NOS3 (nitric oxide synthase 3)
- CHEK2 (checkpoint kinase 2)
- CHUK (component of inhibitor of nuclear factor kappa B kinase complex)
- MTOR (mechanistic target of rapamycin kinase)
- MAP3K5 (mitogen-activated protein kinase kinase kinase 5)
- EP300 (EP300 lysine acetyltransferase)
- SFN (stratifin)
- FOXP3 (forkhead box P3)
- FOXA2 (forkhead box A2)
- KLF10 (KLF transcription factor 10)
- STK4 (serine/threonine kinase 4)
- RELA (RELA proto-oncogene, NF-kB subunit)
- MAPK3 (mitogen-activated protein kinase 3)
- MAPK1 (mitogen-activated protein kinase 1)
- RB1 (RB transcriptional corepressor 1)
- PTK2 (protein tyrosine kinase 2)
- FOXC1 (forkhead box C1)
- XBP1 (X-box binding protein 1)
- AKT1S1 (AKT1 substrate 1)
- PPARGC1A (PPARG coactivator 1 alpha)
- EIF4EBP1 (eukaryotic translation initiation factor 4E binding protein 1)
- GSK3A (glycogen synthase kinase 3 alpha)
- PXN (paxillin)
- STAT3 (signal transducer and activator of transcription 3)
- FOXO1 (forkhead box O1)
- FOXO3 (forkhead box O3)
- IRS1 (insulin receptor substrate 1)
- MAPK14 (mitogen-activated protein kinase 14)
- PDPK1 (3-phosphoinositide dependent protein kinase 1)
- XIAP (X-linked inhibitor of apoptosis)
- FOXL2 (forkhead box L2)
- STK3 (serine/threonine kinase 3)
- CDKN1B (cyclin dependent kinase inhibitor 1B)
- ESR1 (estrogen receptor 1)
- YWHAZ (tyrosine 3-monooxygenase/tryptophan 5-monooxygenase activation protein zeta)
- CREB1 (cAMP responsive element binding protein 1)
- FOXK2 (forkhead box K2)
- FOXM1 (forkhead box M1)
- FADD (Fas associated via death domain)
- FOXO4 (forkhead box O4)
- SGK1 (serum/glucocorticoid regulated kinase 1)
- SIK2 (salt inducible kinase 2)
- CD37 (CD37 molecule)
- MAPK8 (mitogen-activated protein kinase 8)
- BCL2 (BCL2 apoptosis regulator)
- AKT1 (AKT serine/threonine kinase 1)
- JUN (Jun proto-oncogene, AP-1 transcription factor subunit)
- USF1 (upstream transcription factor 1)
- RPS6 (ribosomal protein S6)
- NIFK (nucleolar protein interacting with the FHA domain of MKI67)
- FOXC2 (forkhead box C2)
- PRKAA1 (protein kinase AMP-activated catalytic subunit alpha 1)
- MAPKAPK2 (MAPK activated protein kinase 2)
- PAX3 (paired box 3)
- PTEN (phosphatase and tensin homolog)
- TLE1 (TLE family member 1, transcriptional corepressor)
- EPOR (erythropoietin receptor)
- CEBPB (CCAAT enhancer binding protein beta)
- CRTC2 (CREB regulated transcription coactivator 2)
- SHC1 (SHC adaptor protein 1)
- SMAD3 (SMAD family member 3)
- BCL2L1 (BCL2 like 1)
- FOXG1 (forkhead box G1)
- STAT1 (signal transducer and activator of transcription 1)
- RPS6KB1 (ribosomal protein S6 kinase B1)
- FOXO6 (forkhead box O6)
